negative regulation of astrocyte activation
Canis lupus familiaris, Gene Ontology annotations

Any process that decreases the frequency, rate or extent of astrocyte activation.

Identifier: GO:0061889
Parent terms: is a negative regulation of astrocyte differentiation; is a negative regulation of cell activation; is a regulation of astrocyte activation; is a negative regulation of neuroinflammatory response
Regulates: negatively regulates astrocyte activation
Aspect: biological process
Evidence codes: IEA electronic annotation

Genes annotated directly (1):
- NR1D1 (nuclear receptor subfamily 1 group D member 1): involved in, IEA
